Langerhans cells, Skin
Homo sapiens, singleCellBase

Papers: Transcriptome landscape of myeloid cells in Human skin reveals diversity, rare populations and putative DC progenitors | Single-cell transcriptome analysis of human skin identifies novel fibroblast subpopulation and enrichment of immune subsets in atopic dermatitis
Tissue: Skin

Markers, PMID 31836271 (5):
- CD1A (CD1a molecule)
- CD207 (CD207 molecule)
- CLDN1 (claudin 1)
- EPCAM (epithelial cell adhesion molecule)
- PLEK2 (pleckstrin 2)

Markers, PMID 32035984 (1):
- CD1A (CD1a molecule)
